# regulation of mitochondrial membrane potential (GO:0051881)

Organism: Drosophila melanogaster
Source: FlyEnrichr library GO Biological Process GeneRIF Predicted zscore
Set type: genes predicted for the term from their co-expression with genes already linked to it

Genes (97):
- nec (necrotic)
- Fhos (Formin homology 2 domain containing)
- anchor (anchor)
- Pi4KIIalpha (Phosphatidylinositol 4-kinase II alpha)
- mol (moladietz)
- Prosalpha6T (Proteasome alpha6 subunit, Testis-specific)
- chb (chromosome bows)
- Kap-alpha1 (karyopherin alpha1)
- capu (cappuccino)
- whd (withered)
- Alas (Aminolevulinate synthase)
- mino (minotaur)
- Cdc7 (Cdc7 kinase)
- sra (sarah)
- Zasp52 (Z band alternatively spliced PDZ-motif protein 52)
- Pcyt2 (Phosphocholine cytidylyltransferase 2)
- kermit (kermit)
- Mlp84B (Muscle LIM protein at 84B)
- eas (easily shocked)
- twin (twin)
- spn-F (spn-F)
- sws (swiss cheese)
- Root (Rootletin)
- Indy (I'm not dead yet)
- Erk7 (Extracellularly regulated kinase 7)
- ATP7 (ATP7)
- mAcon1 (Mitochondrial aconitase 1)
- Rhau (RHAU helicase)
- knon (knotted onions)
- SdhB (Succinate dehydrogenase, subunit B (iron-sulfur))
- Pdk1 (Phosphoinositide-dependent kinase 1)
- Ubi-p63E (Ubiquitin-63E)
- Srpk79D (Serine-arginine protein kinase at 79D)
- Taz (Tafazzin)
- Eno (Enolase)
- mil (milkah)
- MAN1 (MAN1)
- Marf (Mitochondrial assembly regulatory factor)
- LpR1 (Lipophorin receptor 1)
- Lpin (Lipin)
- toc (toucan)
- cry (cryptochrome)
- lobo (lost boys)
- cmb (combover)
- Miro (Mitochondrial Rho)
- Acsl (Acyl-CoA synthetase long-chain)
- betaTub85D (beta-Tubulin at 85D)
- Klp59D (Kinesin-like protein at 59D)
- Clk (Clock)
- Oda (Ornithine decarboxylase antizyme)
- CrzR (Corazonin receptor)
- HtrA2 (HTRA2-related serine protease)
- Zasp66 (Z band alternatively spliced PDZ-motif protein 66)
- Idh (Isocitrate dehydrogenase)
- Gpdh1 (Glycerol-3-phosphate dehydrogenase 1)
- Mpc1 (Mitochondrial pyruvate carrier)
- fbl (fumble)
- Tps1 (Trehalose-6-phosphate synthase 1)
- RFeSP (Rieske iron-sulfur protein)
- speck (speck)
- mib2 (mind bomb 2)
- loqs (loquacious)
- orb2 (orb2)
- Rim2 (Replication in mitochondria 2)
- sals (sarcomere length short)
- mxt (mextli)
- Duba (Deubiquitinating enzyme A)
- bb8 (big bubble 8)
- exu (exuperantia)
- Desat1 (Desaturase 1)
- Acer (Angiotensin-converting enzyme-related)
- Cul3 (Cullin 3)
- bgm (bubblegum)
- wash (washout)
- Wee1 (Wee1 kinase)
- Cdlc2 (Cytoplasmic dynein light chain 2)
- ProtB (Protamine B)
- CSN1a (COP9 signalosome subunit 1a)
- Hsp60C (Heat shock protein 60C)
- HDAC6 (Histone deacetylase 6)
- CG33791 (uncharacterized protein)
- Klp59C (Kinesin-like protein at 59C)
- Gk1 (Glycerol kinase 1)
- cact (cactus)
- mlt (mulet)
- Acam (Androcam)
- CG6178 (uncharacterized protein)
- Sod1 (Superoxide dismutase 1)
- CG14740 (uncharacterized protein)
- Mst77F (Male-specific transcript 77F)
- CLIP-190 (Cytoplasmic linker protein 190)
- CYLD (Cylindromatosis)
- Ucp4C (Uncoupling protein 4C)
- Lkb1 (Lkb1 kinase)
- Npl4 (Nuclear protein localization 4)
- IscU (Iron-sulfur cluster assembly enzyme)
- D2hgdh (D-2-hydroxyglutaric acid dehydrogenase)
